Organism: Homo sapiens
Source: Enrichr library Rummagene kinases
Set type: gene sets mined from supplementary tables of open-access papers
Resource: https://rummagene.com/

Genes (72):
- ADAT2 (adenosine deaminase tRNA specific 2)
- ARRB2 (arrestin beta 2)
- ASAH1 (N-acylsphingosine amidohydrolase 1)
- ATG5 (autophagy related 5)
- B3GNT7 (UDP-GlcNAc:betaGal beta-1,3-N-acetylglucosaminyltransferase 7)
- BACH2 (BACH transcriptional regulator 2)
- BRD4 (bromodomain containing 4)
- BZW1 (basic leucine zipper and W2 domains 1)
- CD72 (CD72 molecule)
- CEP135 (centrosomal protein 135)
- COX6C (cytochrome c oxidase subunit 6C)
- CTC1 (CST telomere replication complex component 1)
- CTSH (cathepsin H)
- CUL9 (cullin 9)
- DCAF15 (DDB1 and CUL4 associated factor 15)
- DENND5A (DENN domain containing 5A)
- DENND6B (DENN domain containing 6B)
- EDEM3 (ER degradation enhancing alpha-mannosidase like protein 3)
- EEIG1 (estrogen-induced osteoclastogenesis regulator 1)
- ELOVL5 (ELOVL fatty acid elongase 5)
- FAM110A (family with sequence similarity 110 member A)
- FAM111A (FAM111 trypsin like peptidase A)
- FHIP1B (FHF complex subunit HOOK interacting protein 1B)
- GCN1 (GCN1 activator of EIF2AK4)
- HNRNPH3 (heterogeneous nuclear ribonucleoprotein H3)
- HSD17B10 (hydroxysteroid 17-beta dehydrogenase 10)
- IARS1 (isoleucyl-tRNA synthetase 1)
- IFNGR1 (interferon gamma receptor 1)
- INF2 (inverted formin 2)
- KAT6A (lysine acetyltransferase 6A)
- KAT8 (lysine acetyltransferase 8)
- KDSR (3-ketodihydrosphingosine reductase)
- LRATD2 (LRAT domain containing 2)
- LRRC8C (leucine rich repeat containing 8 VRAC subunit C)
- MED22 (mediator complex subunit 22)
- NDUFAF5 (NADH:ubiquinone oxidoreductase complex assembly factor 5)
- NEMF (nuclear export mediator factor)
- NICN1 (nicolin 1, tubulin polyglutamylase complex subunit)
- NRF1 (nuclear respiratory factor 1)
- NSUN5 (NOP2/Sun RNA methyltransferase 5)
- NSUN5P2 (NSUN5 pseudogene 2)
- OGA (O-GlcNAcase)
- PBX2 (PBX homeobox 2)
- PEAK1 (pseudopodium enriched atypical kinase 1)
- PHF11 (PHD finger protein 11)
- PINK1 (PTEN induced kinase 1)
- POLR3GL (RNA polymerase III subunit GL)
- PRDM2 (PR/SET domain 2)
- RANBP10 (RAN binding protein 10)
- REC8 (REC8 meiotic cohesin complex component)
- RGL2 (ral guanine nucleotide dissociation stimulator like 2)
- RPS6KA2 (ribosomal protein S6 kinase A2)
- SDF4 (stromal cell derived factor 4)
- SETD2 (SET domain containing 2, histone lysine methyltransferase)
- SIX5 (SIX homeobox 5)
- SLC3A2 (solute carrier family 3 member 2)
- STAT5A (signal transducer and activator of transcription 5A)
- STK11IP (serine/threonine kinase 11 interacting protein)
- SYPL1 (synaptophysin like 1)
- TBC1D1 (TBC1 domain family member 1)
- TMEM259 (transmembrane protein 259)
- TREML2 (triggering receptor expressed on myeloid cells like 2)
- TRIM33 (tripartite motif containing 33)
- WASF2 (WASP family member 2)
- WDR47 (WD repeat domain 47)
- WDR5B (WD repeat domain 5B)
- WDR82 (WD repeat domain 82)
- WNT4 (Wnt family member 4)
- YJU2B (YJU2 splicing factor homolog B)
- YPEL3 (yippee like 3)
- ZBTB18 (zinc finger and BTB domain containing 18)
- ZFP28 (ZFP28 zinc finger protein)

Gene set: PMC3728595-srep02327-s1.pdf-28-CLK2 CLK2
Study: PMC3728595
